Set: MP_ABNORMAL_CARDIAC_EPITHELIAL_TO_MESENCHYMAL_TRANSITION
Species: Mus musculus
Database: MSigDB 2026.2.Mm, Mammalian Phenotype Ontology
Description: anomaly in the process by which endocardial cells of the atrioventricular canal or the outflow tract lose their epithelial characteristics, delaminate from the endocardial sheet, become migratory and invade the cardiac jelly, and develop mesenchymal characteristics eventually forming both the endocardial cushions required for septum and atrioventricular valve formation and the cushions of the outflow tract that form the conotruncal septum
Exact source: MP:0008825

Members (18):
- Mycn (Mycn proto-oncogene, bHLH transcription factor)
- Smad6 (SMAD family member 6)
- Hhex (hematopoietically expressed homeobox)
- Hey2 (hairy/enhancer-of-split related with YRPW motif 2)
- Erbb3 (erb-b2 receptor tyrosine kinase 3)
- Senp2 (SUMO/sentrin specific peptidase 2)
- Epha3 (Eph receptor A3)
- Efna1 (ephrin A1)
- Ssr1 (signal sequence receptor, alpha)
- Cybb (cytochrome b-245, beta polypeptide)
- Ptpn11 (protein tyrosine phosphatase, non-receptor type 11)
- Notch1 (notch 1)
- Zfpm2 (zinc finger protein, multitype 2)
- Pofut1 (protein O-fucosyltransferase 1)
- Has2 (hyaluronan synthase 2)
- Snai2 (snail family zinc finger 2)
- Sox7 (SRY (sex determining region Y)-box 7)
- Myl7 (myosin, light polypeptide 7, regulatory)
